Dspn, Striatal
Mus musculus, singleCellBase

Papers: Cell Type-Specific Transcriptomics Reveals that Mutant Huntingtin Leads to Mitochondrial RNA Release and Neuronal Innate Immune Activation
Tissue: Striatal

Markers, PMID 32681824 (2):
Drd1, Lingo2
